# Highly expressed in Smooth muscle cell coronary artery

Organism: Homo sapiens
Source: miEAA, Cellular miRNAome Highly expressed mature

microRNAs (11):
hsa-let-7a-5p, hsa-let-7f-5p, hsa-let-7i-5p, hsa-miR-100-5p, hsa-miR-127-3p, hsa-miR-143-3p, hsa-miR-21-5p, hsa-miR-22-3p, hsa-miR-27a-3p, hsa-miR-31-5p, hsa-miR-99b-5p
